# stalled ribosome sensor activity

Organism: Mus musculus
Source: Gene Ontology annotations
Aspect: molecular function
Evidence codes: IBA biological aspect of ancestor; IEA electronic annotation; ISO sequence orthology

A molecule that recognizes stalled ribosomes and initiates a signaling response.

Genes annotated directly (4):
- Zfp598 (zinc finger protein 598): enables, ISO
- Map3k20 (mitogen-activated protein kinase kinase kinase 20): enables, ISO
- Gcn1 (GCN1 activator of EIF2AK4): enables, IEA; ISO
- Pelo (pelota mRNA surveillance and ribosome rescue factor): enables, IBA; IEA; ISO

Identifier: GO:0170011
Parent terms: is a molecular sensor activity
